Compounds and their targets, DGIdb
Organism: Homo sapiens

MRS4478: P2RY14 (inhibitor; GuideToPharmacology)
MRS4458: P2RY14 (inhibitor; GuideToPharmacology)
DENUFOSOL TETRASODIUM: P2RY2 (agonist; ChEMBL, TTD)
MRS2768: P2RY2 (agonist; GuideToPharmacology)
UTPγS: P2RY2 (agonist; GuideToPharmacology)
MRS2698: P2RY2 (agonist; GuideToPharmacology)
4-THIO-UTP: P2RY2 (agonist; GuideToPharmacology)
2-THIOUTP: P2RY2 (agonist; GuideToPharmacology)
PSB1114: P2RY2 (agonist; GuideToPharmacology)
DENUFOSOL: P2RY2 (agonist; GuideToPharmacology, TdgClinicalTrial); P2RY4 (agonist; GuideToPharmacology)
PSB-416: P2RY2 (inhibitor; GuideToPharmacology)
AR-C118925XX: P2RY2 (inhibitor; GuideToPharmacology)
AR-C126313: P2RY2 (inhibitor; GuideToPharmacology)
5-OME-UTP: P2RY4 (DTC)
ITP: P2RY4 (agonist; GuideToPharmacology)
GUANOSINE-5'-TRIPHOSPHATE: P2RY4 (agonist; GuideToPharmacology)
(N)METHANOCARBA-UTP: P2RY4 (agonist; GuideToPharmacology)
MRS2927: P2RY4 (agonist; GuideToPharmacology)
2-AMINO-URIDINE-5'-MONOPHOSPHATE: P2RY4 (agonist; GuideToPharmacology)
N4-PHENYLETHOXYCYTIDINE-5'-TRIPHOSPHATE: P2RY4 (agonist; GuideToPharmacology)
MRS4062: P2RY4 (agonist; GuideToPharmacology)
DIQUAFOSOL: P2RY4 (agonist; GuideToPharmacology); P2RY2 (agonist; GuideToPharmacology, TTD, TdgClinicalTrial)
PSB-16133: P2RY4 (inhibitor; GuideToPharmacology)
GC021109: P2RY6 (TTD)
MRS2693: P2RY6 (agonist; GuideToPharmacology)
MRS2782: P2RY6 (agonist; GuideToPharmacology)
MRS2957: P2RY6 (agonist; GuideToPharmacology)
MRS4162-BODIPY CONJUGATE: P2RY6 (agonist; GuideToPharmacology)
RP-5-OME-UDPαB: P2RY6 (agonist; GuideToPharmacology)
UDP-β-S: P2RY6 (agonist; GuideToPharmacology)
UP3U: P2RY6 (agonist; GuideToPharmacology)
3-PHENACYL-UDP: P2RY6 (agonist; GuideToPharmacology)
INS48823: P2RY6 (agonist; GuideToPharmacology)
URIDINE-5'-DIPHOSPHATE: P2RY6 (agonist; GuideToPharmacology); GPR17 (agonist; GuideToPharmacology); P2RY14 (agonist; GuideToPharmacology)
5BRUTP: P2RY6 (agonist; GuideToPharmacology); P2RY2 (agonist; GuideToPharmacology)
MRS2578: P2RY6 (inhibitor; GuideToPharmacology)
MRS2567: P2RY6 (inhibitor; GuideToPharmacology)
TIM-38: P2RY6 (inhibitor; GuideToPharmacology)
PYRIDINE-2,5-DICARBOXYLIC ACID: P4HA1 (DTC)
SAFIRONIL: P4HA1 (TTD)
